Chills
Homo sapiens, Rat Genome Database disease ontology annotations

The sudden sensation of being cold. It may be accompanied by SHIVERING.

Identifier: DOID:9006449
Parent terms: is a Signs and Symptoms
Evidence codes: EXP inferred from experiment

Genes annotated directly (2):
- IFNA2 (interferon alpha 2): EXP from CTD PMID:8759893
- IFNG (interferon gamma): EXP from CTD PMID:3091246
